Organism: Caenorhabditis elegans
Source: Gene Ontology annotations
Aspect: biological process
Evidence codes: IGI genetic interaction; IMP mutant phenotype

Genes annotated directly (9):
- ceh-6 (Homeobox protein ceh-6): involved in, IMP (occurs in Y cell) PMID:22493276
- cfp-1 (CXXC-type zinc finger protein 1): involved in, IMP PMID:25124442
- dpy-30 (Dosage compensation protein dpy-30): involved in, IMP PMID:25124442
- egl-27 (Egg-laying defective protein 27;GATA-type domain-containing protein): involved in, IMP (occurs in Y cell) PMID:22493276; IGI with set-2 PMID:25124442; IGI with wdr-5.1 PMID:25124442; IMP PMID:25124442
- jmjd-3.1 (JmjC domain-containing protein;Lysine-specific demethylase jmjd-3.1): involved in, IMP PMID:25124442
- rbbp-5 (Retinoblastoma-binding protein homolog 5): involved in, IMP PMID:25124442
- sem-4 (Spalt-like protein sem-4): involved in, IMP (occurs in Y cell) PMID:22493276
- set-2 (Histone-lysine N-methyltransferase set-2): involved in, IGI with egl-27 PMID:25124442; IMP PMID:25124442
- wdr-5.1 (WD repeat-containing protein wdr-5.1): involved in, IGI with egl-27 PMID:25124442; IMP PMID:25124442

GO term: transdifferentiation
The conversion of a differentiated cell of one fate into a differentiated cell of another fate without first undergoing cell division or reversion to a more primitive or stem cell-like fate.
Identifier: GO:0060290
Parent terms: is a cell differentiation
